Gene set: Diseases Associated With Glycosylation Precursor Biosynthesis R-HSA-5609975
Species: Homo sapiens
Database: Enrichr library Reactome 2022
Set type: genes taking part in a curated pathway
Resource: https://reactome.org/download-data

Genes (15):
DHDDS, DOLK, DPM1, DPM2, DPM3, GALE, GALK1, GALT, GFPT1, GNE, NUS1, PGM1, PMM2, SLPI, SRD5A3
